Organism: Homo sapiens
Source: Probes & Drugs

Targets (36):
- CHRNA10 (cholinergic receptor nicotinic alpha 10 subunit): inhibitor
- CHRNA2 (cholinergic receptor nicotinic alpha 2 subunit): inhibitor
- CHRNA3 (cholinergic receptor nicotinic alpha 3 subunit): inhibitor
- CHRNA4 (cholinergic receptor nicotinic alpha 4 subunit): inhibitor
- CHRNA5 (cholinergic receptor nicotinic alpha 5 subunit): inhibitor
- CHRNA6 (cholinergic receptor nicotinic alpha 6 subunit): inhibitor
- CHRNA7 (cholinergic receptor nicotinic alpha 7 subunit): inhibitor
- CHRNA9 (cholinergic receptor nicotinic alpha 9 subunit): inhibitor
- CHRNB2 (cholinergic receptor nicotinic beta 2 subunit): inhibitor
- CHRNB3 (cholinergic receptor nicotinic beta 3 subunit): inhibitor
- CHRNB4 (cholinergic receptor nicotinic beta 4 subunit): inhibitor
- GABRA1 (gamma-aminobutyric acid type A receptor subunit alpha1): positive allosteric modulator; drug target
- GABRA2 (gamma-aminobutyric acid type A receptor subunit alpha2): positive allosteric modulator; drug target
- GABRA3 (gamma-aminobutyric acid type A receptor subunit alpha3): positive allosteric modulator; drug target
- GABRA4 (gamma-aminobutyric acid type A receptor subunit alpha4): positive allosteric modulator; drug target
- GABRA5 (gamma-aminobutyric acid type A receptor subunit alpha5): positive allosteric modulator; drug target
- GABRA6 (gamma-aminobutyric acid type A receptor subunit alpha6): positive allosteric modulator; drug target
- GABRB1 (gamma-aminobutyric acid type A receptor subunit beta1): positive allosteric modulator; drug target
- GABRB2 (gamma-aminobutyric acid type A receptor subunit beta2): positive allosteric modulator; drug target
- GABRB3 (gamma-aminobutyric acid type A receptor subunit beta3): positive allosteric modulator; drug target
- GABRD (gamma-aminobutyric acid type A receptor subunit delta): positive allosteric modulator; drug target
- GABRE (gamma-aminobutyric acid type A receptor subunit epsilon): positive allosteric modulator; drug target
- GABRG1 (gamma-aminobutyric acid type A receptor subunit gamma1): positive allosteric modulator; drug target
- GABRG2 (gamma-aminobutyric acid type A receptor subunit gamma2): positive allosteric modulator; drug target
- GABRG3 (gamma-aminobutyric acid type A receptor subunit gamma3): positive allosteric modulator; drug target
- GABRP (gamma-aminobutyric acid type A receptor subunit pi): positive allosteric modulator; drug target
- GABRQ (gamma-aminobutyric acid type A receptor subunit theta): positive allosteric modulator; drug target
- GRIA1 (glutamate ionotropic receptor AMPA type subunit 1): antagonist
- GRIA2 (glutamate ionotropic receptor AMPA type subunit 2): antagonist
- GRIA3 (glutamate ionotropic receptor AMPA type subunit 3): antagonist
- GRIA4 (glutamate ionotropic receptor AMPA type subunit 4): antagonist
- GRIK1 (glutamate ionotropic receptor kainate type subunit 1): antagonist
- GRIK2 (glutamate ionotropic receptor kainate type subunit 2): antagonist
- GRIK3 (glutamate ionotropic receptor kainate type subunit 3): antagonist
- GRIK4 (glutamate ionotropic receptor kainate type subunit 4): antagonist
- GRIK5 (glutamate ionotropic receptor kainate type subunit 5): antagonist

Compound: BUTABARBITAL
